Set: Association of TriC/CCT with target proteins during biosynthesis
Species: Homo sapiens
Database: Harmonizome dataset Reactome Pathways
Link: http://www.reactome.org/PathwayBrowser/#/R-HSA-390471
Set type: pathway
Association: protein-pathway associations from curated pathways
Measurement: association by literature curation

Genes (29):
FBXW5 KIFC3 FBXL3 CCT2 XRN2 CCT4 CCT5 ARFGEF2 CCT6A SPHK1 AP3M1 CCT3 TCP1 LONP2 CCT7 FBXO4 USP11 KIF13A FBXL5 FKBP9 SKIC2 FBXW7 CCT8 FBXW4 NOP56
FBXW2 FBXW9 FBXW10 FBXO6
